Organism: Homo sapiens
Source: KEA3, PIPs library
Content: binding partners predicted by PIPs

Interacting proteins (24):
AKT1, BIN1, BIRC5, CDC37, EDAR, EEF2K, FGFR1OP2, HMGN1, HSP90AA1, IRAK1, KDR, MAPK1, NCK2, PDPK1, PRKDC, PTEN, PTGES3, PTPRC, RAF1, RIPK1, RPLP0, RYR2, SRC, TNFRSF1A

Kinase: IKBKE (inhibitor of nuclear factor kappa B kinase subunit epsilon)
